Relations of Homo sapiens TIMELESS in MSigDB transcription factor motif sets, through Pathway Commons

TIMELESS has its expression controlled by CUX1; HNF4A; MAF; NR2F2; PAX4; SP1; SPI1; TFCP2.